Gene list: thick lung-associated mesenchyme
Species: Mus musculus (genes given as human orthologs)
Database: Harmonizome dataset MPO Gene-Phenotype Associations
Description: increased thickness of the mesenchymal cell layer due to delay or failure of the mesenchymal compartment to thin down during the late stages of embryonic lung development (Mammalian Phenotype Ontology, MP_0011143)
Link: http://www.informatics.jax.org/searches/Phat.cgi?id=MP:0011143
Set type: phenotype
Association: gene-phenotype associations from phenotyping studies of knockout mice
Measurement: association by various assays depending on phenotype

Genes (18):
HAT1, DPH1, LAMC1, VANGL2, ABCA3, CYLD, GLI2, FEN1, TGFB3, CELSR1, NFIB, PTK7, PTHLH, FGF18, HOPX, BMPER, ADAM17, BCLAF1
